GO0034361 very low density lipoprotein particle
Mus musculus, miEAA, miRWalk GO mature

microRNAs (6):
mmu-miR-122-5p mmu-miR-149-5p mmu-miR-181a-5p mmu-miR-297a-5p mmu-miR-340-5p mmu-miR-467b-5p
